# phenotypic variability

Organism: Homo sapiens
Source: Harmonizome dataset GWASdb SNP-Phenotype Associations
Set type: phenotype
Association: gene-phenotype associations by manual GWAS curation
Measurement: genetic association by data aggregation from genome-wide association and other genetic association studies

A variability of phenotypic features. (Human Phenotype Ontology, HP_0003812)

Genes (7):
NRXN1, APBA2, MSRB3, SLA, PTPRD, CADM2, FBN2

Link: http://jjwanglab.org/gwasdb/gwasdb2/gwasdb2/go_trait/HP:0003812
